microRNA set: GO0070120 ciliary neurotrophic factor mediated signaling pathway
Species: Mus musculus
Database: miEAA, miRWalk GO mature

microRNAs (4):
mmu-miR-149-5p mmu-miR-425-5p mmu-miR-301b-3p mmu-miR-24-3p
